# microtubule motor activity

Organism: Homo sapiens
Source: Gene Ontology annotations
Aspect: molecular function
Evidence codes: IBA biological aspect of ancestor; IC inferred by curator; IDA direct assay; IEA electronic annotation; IMP mutant phenotype; ISS sequence or structural similarity; NAS non-traceable author statement; TAS traceable author statement

A motor activity that generates movement along a microtubule, driven by ATP hydrolysis.

Genes annotated directly (32):
- APPBP2 (amyloid beta precursor protein binding protein 2): enables, TAS PMID:9843960
- CENPE (centromere protein E): enables, IDA PMID:25908662; IMP PMID:7889940; IEA
- DNAH1 (dynein axonemal heavy chain 1): enables, NAS PMID:9373155
- DNAH17 (dynein axonemal heavy chain 17): enables, NAS PMID:9373155
- DNAH2 (dynein axonemal heavy chain 2): enables, NAS PMID:9256245
- DNAH3 (dynein axonemal heavy chain 3): enables, NAS PMID:9256245
- DNAH7 (dynein axonemal heavy chain 7): enables, IC PMID:11877439; NAS PMID:9373155
- DNAH8 (dynein axonemal heavy chain 8): enables, IMP PMID:32619401; NAS PMID:9373155
- DNAI2 (dynein axonemal intermediate chain 2): enables, IMP PMID:11153919
- DNAL4 (dynein axonemal light chain 4): enables, TAS
- DYNC1I1 (dynein cytoplasmic 1 intermediate chain 1): enables, ISS
- DYNC1I2 (dynein cytoplasmic 1 intermediate chain 2): enables, NAS PMID:8522607
- DYNLRB1 (dynein light chain roadblock-type 1): enables, NAS PMID:11750132
- DYNLRB2 (dynein light chain roadblock-type 2): enables, NAS PMID:11750132
- KIF11 (kinesin family member 11): enables, TAS PMID:8548803; IEA
- KIF13A (kinesin family member 13A): enables, IEA; ISS; IBA
- KIF13B (kinesin family member 13B): enables, NAS PMID:10859302; IEA; IBA
- KIF22 (kinesin family member 22): enables, TAS PMID:8599929; IEA; IBA
- KIF23 (kinesin family member 23): enables, TAS PMID:1406973; IEA; IBA
- KIF24 (kinesin family member 24): enables, IDA PMID:21620453; IEA; IBA
- KIF2C (kinesin family member 2C): enables, TAS PMID:9434124; IEA; IBA
- KIF3A (kinesin family member 3A): enables, IEA; ISS; IBA
- KIF3B (kinesin family member 3B): enables, TAS PMID:9865700; IEA; IBA
- KIF4A (kinesin family member 4A): enables, TAS PMID:7929562; IEA; IBA
- KIF5A (kinesin family member 5A): enables, IDA PMID:18203753; IEA
- KIF5B (kinesin family member 5B): enables, IDA (part of vesicle transport along microtubule) PMID:28426968; TAS PMID:8606779; IEA; ISS
- KIF5C (kinesin family member 5C): enables, TAS PMID:9782088; IEA
- KIF7 (kinesin family member 7): enables, IDA PMID:21633164; IEA; IBA
- KIFC1 (kinesin family member C1): enables, NAS PMID:8276466; IEA; IBA
- KIFC3 (kinesin family member C3): enables, TAS PMID:9782090; IEA
- SMC3 (structural maintenance of chromosomes 3): enables, NAS PMID:11590136
- STARD9 (StAR related lipid transfer domain containing 9): enables, IDA PMID:22153075; IEA; IBA

Genes annotated directly: enables, IEA; IBA (17):
- KIF9 (kinesin family member 9)
- KIF28P (kinesin family member 28, pseudogene)
- KIF12 (kinesin family member 12)
- KIF27 (kinesin family member 27)
- KIF3C (kinesin family member 3C)
- KIF2B (kinesin family member 2B)
- KIF14 (kinesin family member 14)
- KIF25 (kinesin family member 25)
- KIF19 (kinesin family member 19)
- KIF20B (kinesin family member 20B)
- KIF6 (kinesin family member 6)
- KIF21B (kinesin family member 21B)
- KIF2A (kinesin family member 2A)
- KIF20A (kinesin family member 20A)
- KIF4B (kinesin family member 4B)
- KIF15 (kinesin family member 15)
- KIF21A (kinesin family member 21A)

Genes annotated directly: enables, IEA (10):
DNAH5, KIF16B, KIF17, KIF18A, KIF18B, KIF1A, KIF1B, KIF1C, KIF26B, KIFC2

Shown not to apply (1):
- KIF26A (kinesin family member 26A): enables, ISS

Complexes and other annotated entities (8):
- Dynein-2 complex, light-chain variant 1: enables, NAS PMID:32229580
- Dynein-2 complex, light-chain variant 2: enables, NAS PMID:31451806
- Dynein-2 complex, light-chain variant 3: enables, NAS PMID:31451806
- Dynein-2 complex, light-chain variant 4: enables, NAS PMID:31451806
- Dynein-2 complex, light-chain variant 5: enables, NAS PMID:31451806
- Dynein-2 complex, light-chain variant 6: enables, NAS PMID:31451806
- Dynein-2 complex, light-chain variant 7: enables, NAS PMID:31451806
- Dynein-2 complex, light-chain variant 8: enables, NAS PMID:31451806

Further genes annotated to more specific terms (9):
- DNHD1 (dynein heavy chain domain 1)
- DNAH9 (dynein axonemal heavy chain 9)
- DNAH6 (dynein axonemal heavy chain 6)
- DYNC2H1 (dynein cytoplasmic 2 heavy chain 1)
- DNAH12 (dynein axonemal heavy chain 12)
- DNAH14 (dynein axonemal heavy chain 14)
- DYNC1H1 (dynein cytoplasmic 1 heavy chain 1)
- DNAH11 (dynein axonemal heavy chain 11)
- DNAH10 (dynein axonemal heavy chain 10)

Identifier: GO:0003777
Synonyms: ATP-dependent microtubule motor activity
Parent terms: is a cytoskeletal motor activity; is a polypeptide conformation or assembly isomerase activity; is a ATP-dependent activity
Child terms with annotated genes: minus-end-directed microtubule motor activity (17); plus-end-directed microtubule motor activity (19)
